fibromyalgia
Xenopus tropicalis, Alliance of Genome Resources disease annotations

A syndrome that is is characterized by chronic widespread musculoskeletal pain, fatigue, sleep disturbances, cognitive dysfunction and depression.

Identifier: DOID:631
Synonyms: Diffuse Myofascial Pain Syndrome; fibromyalgia-fibromyositis syndrome; Fibromyalgias; Fibrositis; Muscular Rheumatism; Primary Fibromyalgia
Parent terms: is a muscular disease; is a rheumatic disease; is a syndrome; is a myositis
Child terms with annotated genes: panniculitis (18)
Evidence codes: IEA electronic annotation

Associated genes (6):
- cat (catalase, gene 1): marker via orthology, IEA based on CAT (Hsa)
- cat.2 (catalase, gene 2): marker via orthology, IEA based on CAT (Hsa)
- cat.3 (catalase, gene 3): marker via orthology, IEA based on CAT (Hsa)
- comt (catechol-O-methyltransferase): implicated via orthology, IEA based on COMT (Hsa)
- comt.2 (catechol-O-methyltransferase gene 2): implicated via orthology, IEA based on COMT (Hsa)
- LOC100135405 (uncharacterized LOC100135405): implicated via orthology, IEA based on COMT (Hsa)

Further genes annotated to more specific terms (18):
LOC100497762, vdr, LOC101734099, otulin, LOC100491968, LOC100488536, tnf, LOC101732468, LOC100497914, mhc1-uaa, LOC100492966, mhc1-uca, c3, gstm1, LOC100492134, cfb, lta, LOC108646250
